# RPS6KA1

Organism: Homo sapiens
Source: Harmonizome dataset PhosphoSitePlus Substrates of Kinases
Set type: kinase
Association: substrate-kinase associations from low-throughput or high-throughput phosphoproteomics data
Measurement: association by data aggregation

ribosomal protein S6 kinase, 90kDa, polypeptide 1. This gene encodes a member of the RSK (ribosomal S6 kinase) family of serine/threonine kinases. This kinase contains 2 nonidentical kinase catalytic domains and phosphorylates various substrates, including members of the mitogen-activated kinase (MAPK) signalling pathway. The activity of this protein has been implicated in controlling cell growth and differentiation. Alternate transcriptional splice variants, encoding different isoforms, have been characterized. [provided by RefSeq, Jul 2008] (NCBI Entrez Gene Database, 6195)

Genes (45):
- VASP (vasodilator stimulated phosphoprotein)
- SRF (serum response factor)
- HMGN1 (high mobility group nucleosome binding domain 1)
- RPTOR (regulatory associated protein of MTOR complex 1)
- EIF4B (eukaryotic translation initiation factor 4B)
- ITGB4 (integrin subunit beta 4)
- GAB2 (GRB2 associated binding protein 2)
- APAF1 (apoptotic peptidase activating factor 1)
- WWC1 (WW and C2 domain containing 1)
- BAD (BCL2 associated agonist of cell death)
- OSTF1 (osteoclast stimulating factor 1)
- CREB1 (cAMP responsive element binding protein 1)
- NDRG2 (NDRG family member 2)
- EEF2K (eukaryotic elongation factor 2 kinase)
- ESR1 (estrogen receptor 1)
- TNNI3 (troponin I3, cardiac type)
- NFKBIA (NFKB inhibitor alpha)
- YBX1 (Y-box binding protein 1)
- CEBPB (CCAAT enhancer binding protein beta)
- RPS6 (ribosomal protein S6)
- DEPTOR (DEP domain containing MTOR interacting protein)
- H3-3B (H3.3 histone B)
- KRT17 (keratin 17)
- CDC25A (cell division cycle 25A)
- METTL1 (methyltransferase 1, tRNA methylguanosine)
- CIC (capicua transcriptional repressor)
- MXD1 (MAX dimerization protein 1)
- FLNA (filamin A)
- NR4A1 (nuclear receptor subfamily 4 group A member 1)
- SLC9A1 (solute carrier family 9 member A1)
- DAPK1 (death associated protein kinase 1)
- CCT2 (chaperonin containing TCP1 subunit 2)
- SENP2 (SUMO specific peptidase 2)
- CDC25B (cell division cycle 25B)
- STK11 (serine/threonine kinase 11)
- SOS1 (SOS Ras/Rac guanine nucleotide exchange factor 1)
- GSK3B (glycogen synthase kinase 3 beta)
- GMFB (glia maturation factor beta)
- RANBP3 (RAN binding protein 3)
- MAPK7 (mitogen-activated protein kinase 7)
- TSC2 (TSC complex subunit 2)
- FOS (Fos proto-oncogene, AP-1 transcription factor subunit)
- CARHSP1 (calcium regulated heat stable protein 1)
- MITF (melanocyte inducing transcription factor)
- CDC25C (cell division cycle 25C)

Link: http://www.ncbi.nlm.nih.gov/gene/6195
